Organism: Homo sapiens
Source: ChEA3 tissue library, fibroblast
Content: genes co-expressed with the factor in samples of this tissue

Co-expressed genes (300):
VN1R51P, ESRP1, LRRN1, L1TD1, NKX1-2, TRIM24, NKAIN1, MAL2, GABRB3, LIN28B, GABRP, RP11-420K14.3, IQGAP2, C19orf84, CRIPTO, JARID2, CHD7, AIF1, PROKR1, EPCAM, NR6A1, PLP1, PROM1, CUX2, PTPRZ1,
CNTNAP2, DGKK, AIF1L, SLC7A3, TET1, CACNG5, FGFR2, AC018641.7, FNBP1L, ADD2, VRTN, GPR139, SEMA6A, ZFP42, VANGL2, RP11-138C24.2, RP11-78F17.3, TTC9, NASP, GLDC, PAK1, ZIC2, CXADR, USP44, SEPHS1,
UGT3A2, SINHCAF, CHST4, CAMKV, LIN28A, WNK3, SYT6, JPH1, SCG3, MYCN, CGNL1, PROK2, ANOS1, TUBB2B, GLT1D1, RP11-547M24.1, SMARCC1, FGFBP3, F11R, CD24, EPHX3, CRIP3, SALL4, SALL3, SALL2,
CLDN6, TRIM71, HSPD1P21, MUC3A, TUNAR, TDRP, CCDC88C, DSG2, YBX2, CDH1, IGF2BP1, C13orf42, PLEKHG4B, PHC1, TC2N, CBLN1, POLR3G, CRABP1, GPC4, KLHL4, CECR2, NLGN4X, IL17RD, GRIP1, KCNQ2,
STRBP, IGDCC3, HOOK1, GRID2, TOX3, STK26, PRDM14, KDF1, IGSF21, PRKX, TMEM125, ENTREP1, DSC2, VWDE, DCAF12L1, HCN4, KDM1A, NTS, CBX2, ALPL, SCGB3A2, BNIP3P22, SORL1, MAP7, COBL,
INPP5F, FAM169A, ONECUT1, GABRQ, TERF1, KDM6A, RCOR2, SPTBN2, PTPRD, MAPK4, RCC2, GPR19, RBPMS2, TACR3, RP5-875O13.7, PLCH1, NLN, AFDN, CDH3, IGSF3, IGLON5, DENND1C, SLC16A9, CGN, KLHL23,
AP1M2, ZIC3, MEX3A, PDE7A, FHDC1, PHF21B, PRKCQ, ACVR2B, CNMD, EPHA1, IGF2BP3, PRSS45P, CTSV, PCDH1, MYO5C, GRIK5, ZNF423, AK4, FOXD3, COL9A3, HSD11B2, OTX2, RP11-255H23.2, CD300A, ST6GAL1,
DUSP16, PROKR2, PROSER1, HSD17B4, RUFY4, P2RY1, BEND4, TNFRSF8, SNX10, KDR, PODXL, VASH2, HMGB3, SNRPN, SMIM24, RNF44, CCDC177, RAB3C, N4BP3, SBK1, FBN3, KCNK5, LINGO1, NUDT10, HMX2,
KIRREL2, PDZD4, HAS3, PLA2G3, RESF1, COL26A1, MBTD1, SPINT1, ARID3B, PREX2, CALB1, FXYD6, PNMA3, UNC13A, LSR, CYYR1, PRSS8, CACNA2D2, KLKB1, HTR7, GCNT2, RBM47, GALNT17, POU2F1, XKR7,
WNK2, CPVL, NMRK2, CACNA1B, RASL11B, NANOGP8, ADGRV1, TAFA4, ST6GALNAC3, PSIP1, LCK, NELL2, GDF3, BCL9, ADCY2, SEMA4D, LRRC8B, NECTIN1, SYT2, FZD3, RP5-862P8.2, SLC16A1, ITLN2, SPTSSB, AP000563.2,
TSTD1, HLA-DPB2, PRR36, CLDN7, APELA, LRRK1, NALF2, CPSF1P1, LARGE2, CYP2S1, ZNF204P, PIM2, KIF21B, PTPN6, FGF19, SLFN13, BNIP3P9, LEMD1, SLC7A8, DAZL, PAICS, EIF4EBP2, WSCD1, AASS, MYO3A,
GABRA5, AP000358.5, GDPD2, TCF15, PALD1, SOX13, JMJD1C, ZNF462, AC013410.2, PPP1R1A, SEMG1, MARCKSL1, ZSCAN10, CACHD1, JADE1, GRK3, USP9X, TENT5B, SLC45A2, CKMT1A, ADGRL2, TMEM151B, RP11-554D14.4, ARHGAP4, ZDHHC22

Transcription factor: TBX22 (T-box transcription factor 22)
